# F-box domain binding

Organism: Gallus gallus
Source: Gene Ontology annotations
Aspect: molecular function
Evidence codes: IEA electronic annotation

Binding to an F-box domain of a protein.

Genes annotated directly (2):
- PARK2 (parkin RBR E3 ubiquitin protein ligase): enables, IEA
- STYX (serine/threonine/tyrosine interacting protein): enables, IEA

Identifier: GO:1990444
Parent terms: is a protein domain specific binding
